CXorf58 (Homo sapiens): relations recorded in MSigDB transcription factor motif sets

CXorf58 has its expression controlled by IL10; LEF1; MEIS1; REPIN1; RFX1; TGIF1; VDR.